Organism: Homo sapiens
Source: Enrichr library TISSUES Curated 2025
Set type: genes or proteins expressed in a tissue or cell type
Resource: https://tissues.jensenlab.org/Search

Genes (23):
- B2M (beta-2-microglobulin)
- BPNT1 (3'(2'), 5'-bisphosphate nucleotidase 1)
- CST1 (cystatin SN)
- CST2 (cystatin SA)
- CST4 (cystatin S)
- CXCL17 (C-X-C motif chemokine ligand 17)
- DCD (dermcidin)
- DMBT1 (deleted in malignant brain tumors 1)
- FLG (filaggrin)
- HBB (hemoglobin subunit beta)
- JCHAIN (joining chain of multimeric IgA and IgM)
- LACRT (lacritin)
- LCN1 (lipocalin 1)
- LTF (lactotransferrin)
- LYZ (lysozyme)
- MSLN (mesothelin)
- NECTIN4 (nectin cell adhesion molecule 4)
- OPRPN (opiorphin prepropeptide)
- PIGR (polymeric immunoglobulin receptor)
- SCGB1D1 (secretoglobin family 1D member 1)
- SCGB2A1 (secretoglobin family 2A member 1)
- SLPI (secretory leukocyte peptidase inhibitor)
- TMSB4X (thymosin beta 4 X-linked)

Gene list: TEAR
